# regulation of ARF protein signal transduction

Organism: Candida tropicalis MYA-3404
Source: Gene Ontology annotations
Aspect: biological process
Evidence codes: IEA electronic annotation

Any process that modulates the frequency, rate or extent of ARF protein signal transduction.

Genes annotated directly (3):
- CTRG_06225 (Arf family guanine nucleotide exchange factor): acts upstream of or within, IEA
- GEA2 (Arf family guanine nucleotide exchange factor): acts upstream of or within, IEA
- SEC7 (Arf family guanine nucleotide exchange factor): acts upstream of or within, IEA

Identifier: GO:0032012
Parent terms: is a regulation of small GTPase mediated signal transduction
Regulates: regulates ARF protein signal transduction
